Organism: Homo sapiens
Source: Enrichr library Rare Diseases AutoRIF Gene Lists
Set type: genes associated with a disease
Resource: https://amp.pharm.mssm.edu/geneshot/

Genes (106):
ABO AVP CD86 CD40 IDE MIP CD163 PRF1 CASP3 GAN POLE C5 CSF3R FHL2 CD14 MAL JAK2 PLAT UNC13B CD79B LAT BCR ALK CD1C ECD
KRAS IVL FES CCR6 GZMB ARAF CIC ADM C6 COIL SH2D1A XG CD2 NODAL KY CD68 CCR7 TP53 TNFSF11 SRI TNFRSF11B STAR RAB27A MTOR CEACAM5
FOXP3 POR MAP2K1 CD79A SCD FEV IL10 C7 HPR FRY CD44 REN BCL2 FHL3 CD1A AGA CD5 CCL2 FAS CRP BRAF POMC PDGFRA C2 GPT
ITCH CD7 CD19 CDA CD80 CDKN2A SCT MKI67 CD34 CD4 CD83 CAD BAD TNF IL2 NRAS PCNA EFS NOTCH1 PIK3CA IL17C KIT CD1B ICAM1 IL18
HP C3 CD207 GFAP FASLG APC

Gene list: Langerhans cell histiocytosis
